GO term: AP-5 adaptor complex
Species: Macaca mulatta
Database: Gene Ontology annotations
Description: An AP-type membrane coat adaptor complex that in humans consists of beta5, zeta, mu5 and sigma5 subunits and is found associated with membranes in the endosomes; it is not clear whether AP-5 forms clathrin coats in vivo.
Identifier: GO:0044599
Synonyms: adaptor protein-5 adaptor complex
Parent terms: is a AP-type membrane coat adaptor complex
Aspect: cellular component
Evidence codes: IEA electronic annotation

Genes annotated directly (1):
- AP5Z1 (adaptor related protein complex 5 subunit zeta 1): part of, IEA
